Disease: Abnormal trabecular bone morphology
Species: Homo sapiens
Database: DisGeNET, all sources
UMLS: C4020957
Class: Anatomical Abnormality

Score 0.1 to 0.3 (6):
- DMP1 (dentin matrix acidic phosphoprotein 1)
- LMNA (lamin A/C)
- ENPP1 (ectonucleotide pyrophosphatase/phosphodiesterase 1)
- PTH1R (parathyroid hormone 1 receptor)
- TNFRSF11A (TNF receptor superfamily member 11a)
- ZMPSTE24 (zinc metallopeptidase STE24)
